Phenotype: normal growth on copper
Species: Schizosaccharomyces pombe
Database: PomBase single-locus phenotype annotations
Description: A phenotype in which vegetative cell population growth is normal (i.e. indistinguishable from wild type) in a medium containing copper ions.
Identifier: FYPO:0003506
Synonyms: normal cell population growth in presence of copper; normal cell population growth on copper; normal cell population growth on copper ion; normal growth on copper ions; normal vegetative cell population growth on copper
Parent terms: is a normal vegetative cell population growth

Genes whose perturbation gives this phenotype (17):
- pap1 (DNA-binding transcription factor, oxidative stress-responsive Pap1/Caf3): pap1delta (deletion, cell growth assay) PMID:35079912
- trx2 (thioredoxin Trx2): trx2delta (deletion, cell growth assay) PMID:27005325
- gcs1 (glutamate-cysteine ligase Gcs1): gcs1delta (deletion, cell growth assay) PMID:27005325
- pcs2 (phytochelatin synthetase): pcs2delta (deletion, cell growth assay) PMID:10368185; pcs2delta (deletion, cell growth assay) PMID:27005325
- frp2 (ferric-chelate reductase Frp2): frp2delta (deletion, cell growth assay) PMID:35079912
- sod2 (manganese superoxide dismutase): sod2delta (deletion, cell growth assay) PMID:27005325
- fet4 (iron/zinc ion transporter): fet4delta (deletion, cell growth assay) PMID:35079912
- cyc1 (cytochrome c): cyc1delta (deletion, cell growth assay) PMID:18808426
- pdt1 (Nramp family Mn(2+) transporter): pdt1delta (deletion, cell growth assay) PMID:35079912
- ctt1 (catalase A): ctt1delta (deletion, cell growth assay) PMID:27005325
- gsa1 (glutathione synthetase large and small subunit Gsa1): gsa1delta (deletion, cell growth assay) PMID:27005325
- frp1 (Fe(3+)-chelate reductase Frp1): frp1delta (deletion, cell growth assay) PMID:35079912
- fio1 (Fe transporter/Cu oxidase Fio1): fio1delta (deletion, cell growth assay) PMID:35079912
- trx1 (thioredoxin Trx1): trx1delta (deletion, cell growth assay) PMID:27005325
- egt1 (ergothioneine biosynthesis protein Egt1): egt1delta (deletion, cell growth assay) PMID:27005325
- sty1 (mitogen-activated protein kinase Sty1): sty1delta (deletion, cell growth assay) PMID:27005325
- srx1 (sulfiredoxin): srx1delta (deletion, cell growth assay) PMID:27005325
